Relations of Homo sapiens CTNNA3 in curated interaction databases, through Pathway Commons

CTNNA3 interacts with AGO4 (BioGRID) [PMID 33961781]; AKAP9 (IntAct/BioGRID) [PMID 32296183]; AMER1 (IntAct/BioGRID) [PMID 28514442, 33961781]; ANKRD23 (IntAct) [PMID 32296183]; ANTKMT (IntAct) [PMID 32296183]; APC (IntAct/BioGRID) [PMID 28514442, 33961781]; ARVCF (IntAct/BioGRID) [PMID 28514442, 33961781]; ATP23 (IntAct/BioGRID) [PMID 32296183]; ATP5F1B (IntAct/BioGRID) [PMID 28514442]; BLOC1S2 (IntAct/BioGRID) [PMID 32296183]; BLZF1 (IntAct/BioGRID) [PMID 28514442, 32296183, 33961781]; BTF3L4 (BioGRID) [PMID 33961781]; C17orf50 (IntAct/BioGRID) [PMID 32296183]; CCDC183 (IntAct/BioGRID) [PMID 32296183]; CCDC33 (BioGRID) [PMID 32296183]; CDH1 (IntAct/BioGRID) [PMID 28514442, 33961781]; CDH10 (IntAct/BioGRID) [PMID 28514442, 33961781]; CDH12 (IntAct/BioGRID) [PMID 28514442, 33961781]; CDH2 (IntAct/BioGRID) [PMID 28514442, 33961781]; CDH24 (IntAct/BioGRID) [PMID 28514442, 33961781]; CDH3 (IntAct/BioGRID) [PMID 28514442, 33961781]; CDH4 (IntAct/BioGRID) [PMID 28514442, 33961781]; CDSN (BioGRID) [PMID 32296183]; CENPS (IntAct/BioGRID) [PMID 32296183]; CKMT1A (IntAct/BioGRID) [PMID 32296183].
CTNNA3 interacts with CKMT1B (IntAct/BioGRID) [PMID 32296183]; CMAS (BioGRID) [PMID 33961781]; CMC2 (IntAct/BioGRID) [PMID 32296183]; COG4 (IntAct/BioGRID) [PMID 32296183]; CRX (IntAct/BioGRID) [PMID 32296183]; CTNNA1 (BioGRID) [PMID 23718855]; CTNNB1 (IntAct/BioGRID/HPRD) [PMID 11590244, 23136403, 23718855, 25241761, 28514442, 33961781]; CTNNBIP1 (IntAct/BioGRID) [PMID 28514442, 33961781]; CTNND1 (IntAct/BioGRID) [PMID 28514442, 33961781]; DDIT4L (IntAct) [PMID 32296183]; DISC1 (IntAct/BioGRID) [PMID 32296183]; DVL2 (BioGRID) [PMID 34299191]; ECSIT (IntAct/BioGRID) [PMID 32296183]; ECT2 (BioGRID) [PMID 31586073]; EHMT2 (BioGRID) [PMID 23718855]; EID2B (IntAct/BioGRID) [PMID 32296183]; EIF1AX (BioGRID) [PMID 33961781]; EPS8 (BioGRID) [PMID 21988832]; EXOC4 (IntAct) [PMID 32296183]; FAM110A (IntAct/BioGRID) [PMID 32296183]; FAM161A (IntAct/BioGRID) [PMID 32296183]; FAM161B (IntAct/BioGRID) [PMID 32296183]; FAM162A (IntAct/BioGRID) [PMID 28514442, 33961781]; FAM9A (IntAct/BioGRID) [PMID 32296183]; FBXO28 (IntAct/BioGRID) [PMID 32296183].
CTNNA3 interacts with FERD3L (BioGRID) [PMID 32296183]; FYN (BioGRID) [PMID 33961781]; GBP1 (BioGRID) [PMID 33961781]; GCFC2 (BioGRID) [PMID 33961781]; GIMAP8 (IntAct/BioGRID) [PMID 28514442, 33961781]; GINS3 (IntAct/BioGRID) [PMID 32296183]; GNB1 (IntAct/BioGRID) [PMID 32296183]; HDX (IntAct/BioGRID) [PMID 32296183]; HOMEZ (BioGRID) [PMID 32296183]; INTS12 (BioGRID) [PMID 33961781]; JUP (IntAct/BioGRID) [PMID 23136403, 23718855, 32296183]; KATNAL1 (IntAct/BioGRID) [PMID 32296183]; LASP1 (IntAct/BioGRID) [PMID 32296183]; MAP1S (BioGRID) [PMID 33961781]; MARCHF7 (IntAct/BioGRID) [PMID 32296183]; MBD3L1 (IntAct/BioGRID) [PMID 32296183]; MCCD1 (IntAct) [PMID 32296183]; MPHOSPH10 (IntAct) [PMID 32296183]; MSRA (IntAct/BioGRID) [PMID 32296183]; MYCBP2 (IntAct/BioGRID) [PMID 28514442, 33961781]; MYOG (IntAct/BioGRID) [PMID 32296183]; NAB2 (IntAct/BioGRID) [PMID 32296183]; NDUFB7 (IntAct/BioGRID) [PMID 32296183]; OIP5 (IntAct/BioGRID) [PMID 32296183]; ORC2 (IntAct/BioGRID) [PMID 32296183].
CTNNA3 interacts with OSBPL1A (IntAct/BioGRID) [PMID 28514442, 33961781]; PARP2 (BioGRID) [PMID 33961781]; PAX6 (IntAct/BioGRID) [PMID 32296183]; PKN2 (BioGRID) [PMID 33961781]; PKP2 (IntAct) [PMID 23136403]; PKP3 (IntAct) [PMID 23136403, 30482882]; PKP4 (IntAct/BioGRID) [PMID 28514442, 33961781]; PLAGL2 (IntAct/BioGRID) [PMID 32296183]; PLCB3 (BioGRID) [PMID 33961781]; PNMA1 (IntAct/BioGRID) [PMID 32296183]; PNMA5 (IntAct/BioGRID) [PMID 32296183]; POU6F2 (IntAct/BioGRID) [PMID 32296183]; PPARA (BioGRID) [PMID 32296183]; PRKAA2 (IntAct/BioGRID) [PMID 28514442, 33961781]; PRR5 (IntAct/BioGRID) [PMID 32296183]; QRSL1 (BioGRID) [PMID 33961781]; REL (IntAct/BioGRID) [PMID 32296183]; RELL1 (IntAct/BioGRID) [PMID 28514442]; RIPPLY1 (IntAct/BioGRID) [PMID 32296183]; RPL9 (IntAct) [PMID 32296183]; RPL9P7 (IntAct) [PMID 32296183]; RPL9P8 (IntAct) [PMID 32296183]; RPS6KA5 (IntAct/BioGRID) [PMID 32296183]; SERTAD2 (IntAct/BioGRID) [PMID 32296183]; SERTAD3 (IntAct) [PMID 32296183].
CTNNA3 interacts with SMARCA1 (BioGRID) [PMID 33961781]; SPATS1 (IntAct/BioGRID) [PMID 32296183]; SPRY2 (BioGRID) [PMID 23718855]; STMN2 (IntAct/BioGRID) [PMID 32296183]; STMN3 (IntAct) [PMID 32296183]; TASOR2 (IntAct/BioGRID) [PMID 32296183]; TLX3 (IntAct/BioGRID) [PMID 32296183]; TNNI1 (IntAct/BioGRID) [PMID 32296183]; TNNI2 (IntAct/BioGRID) [PMID 32296183]; TPD52 (IntAct/BioGRID) [PMID 28514442]; TRIM25 (BioGRID) [PMID 29117863]; TRIM54 (IntAct/BioGRID) [PMID 32296183]; TTC23 (IntAct) [PMID 32296183]; TXNRD3 (IntAct/BioGRID) [PMID 32296183]; USHBP1 (IntAct/BioGRID) [PMID 32296183]; VIP (IntAct/BioGRID) [PMID 32296183]; VMA21 (IntAct/BioGRID) [PMID 28514442, 33961781]; ZG16 (IntAct/BioGRID) [PMID 32296183]; ZGPAT (IntAct) [PMID 32296183]; ZNF19 (IntAct/BioGRID) [PMID 32296183]; ZNF426 (IntAct/BioGRID) [PMID 32296183]; ZNF474 (IntAct/BioGRID) [PMID 32296183]; ZNF552 (IntAct/BioGRID) [PMID 32296183]; ZNF620 (IntAct/BioGRID) [PMID 32296183]; ZNF662 (IntAct/BioGRID) [PMID 32296183].